Organism: Drosophila melanogaster
Source: FlyBase phenotype annotations (phenotypic class, or the anatomical structure affected)

Genes whose perturbation gives this phenotype (2):
- cher (cheerio): cher<EPSΔ5> (adult stage) PMID:28732005
- Obsc (Obscurin): Obsc<EY15484> PMID:22467859

Phenotype: H zone
